# DNA topoisomerase type I (single strand cut, ATP-independent) activity

Organism: Caenorhabditis elegans
Source: Gene Ontology annotations
Aspect: molecular function
Evidence codes: IBA biological aspect of ancestor; IDA direct assay; IEA electronic annotation

Catalysis of a DNA topological transformation by transiently cleaving one DNA strand at a time to allow passage of another strand; changes the linking number by +1 per catalytic cycle.

Genes annotated directly (3):
- top-1 (DNA topoisomerase 1): enables, IDA PMID:8647074; IEA; IBA
- top-3A (DNA topoisomerase 3): enables, IDA PMID:10756204; IEA; IBA
- top-3B (DNA topoisomerase): enables, IEA; IBA

Identifier: GO:0003917
Synonyms: type I DNA topoisomerase activity; type I topoisomerase activity
Parent terms: is a DNA topoisomerase activity
